ABplppa
Caenorhabditis elegans, WormBase anatomy annotations

embryonic cell

Identifier: WBbt:0006579
Parent terms: is a embryonic cell

Genes expressed here (6):
- egl-18 (Putative transcription factor egl-18): WBPaper00004833
- elt-6 (Transcription factor elt-6): WBPaper00004833
- nhr-2 (Nuclear hormone receptor family member nhr-2): WBPaper00040986 | uncertain, WBPaper00002779
- hcp-3 (Histone H3-like centromeric protein hcp-3): uncertain, WBPaper00005281
- ten-1 (EGF-like domain-containing protein;Teneurin-1;Tox-GHH domain-containing protein): WBPaper00025239
- ceh-13 (Homeobox protein ceh-13): WBPaper00002941; WBPaper00003508

Genes expressed here: WBPaper00040986 (17):
- aptf-4 (Transcription factor aptf-4)
- B0310.2 (C2H2-type domain-containing protein;Putative zinc finger protein B0310.2)
- egl-27 (Egg-laying defective protein 27;GATA-type domain-containing protein)
- F38C2.7 (C3H1-type domain-containing protein)
- glp-1 (glp-1/Notch intracellular domain)
- his-72 (Histone H3.3 type 2)
- hlh-26 (Helix-loop-helix protein 26)
- hmg-11 (HMG)
- hnd-1 (Hand transcription factor 1)
- lsy-27 (Zinc finger protein lsy-27)
- pes-1 (Forkhead box protein pes-1)
- ref-1 (Regulator of fusion ref-1)
- sdc-2 (Sex determination and dosage compensation protein sdc-2)
- sdz-28 (BTB domain-containing protein)
- sdz-38 (C2H2-type domain-containing protein)
- sea-1 (T-box transcription factor 18)
- tbx-11 (Putative T-box protein 11)
